RAD51 (RAD51 recombinase) (part 1 of 2)
Homo sapiens, TFLink, small- and large-scale evidence

Targets (4279):
AAAS, AAMP, AARS1, AATF, ABCA3, ABCA7, ABCB6, ABCB8, ABCC11, ABCC2, ABCC4, ABCC8, ABCD4, ABCF1, ABCF3, ABHD14B, ABHD17B, ABHD18, ABHD5, ABHD8, ABL1, ABL2, ABR, ACAA1, ACAD9,
ACADSB, ACAN, ACAP2, ACAP3, ACAT1, ACBD4, ACCS, ACCSL, ACHE, ACIN1, ACO2, ACOT6, ACOT7, ACOX1, ACSF2, ACSL3, ACSL6, ACTL8, ACTMAP, ACTN1, ACVR2B, ACY1, ACY3, ACYP1, ADAD1,
ADAM10, ADAM19, ADAMTS14, ADAMTS17, ADAMTS3, ADAMTS6, ADAR, ADARB2, ADAT3, ADCK1, ADCY3, ADCY4, ADCY7, ADGRD1, ADGRE5, ADGRG7, ADHFE1, ADIRF, ADISSP, ADK, ADNP, ADNP2, ADO, ADORA2A, ADRM1,
ADSL, AEN, AFDN, AFF4, AFG1L, AFG2A, AFG3L2, AFMID, AGA, AGAP3, AGAP4, AGAP5, AGAP6, AGO1, AGO3, AGPAT1, AGPAT3, AGPAT4, AGTPBP1, AGTRAP, AGXT2, AHCY, AHCYL2, AHR, AHSA2P,
AIDA, AIRIM, AJUBA, AK6, AKAP1, AKAP10, AKAP11, AKAP12, AKAP3, AKNA, AKR1A1, AKR7A2, AKT1, AKT1S1, ALAS1, ALDH16A1, ALDH1A2, ALDH1L1, ALDH2, ALDH3A2, ALDH3B1, ALDH4A1, ALDH5A1, ALDH6A1, ALDOA,
ALDOC, ALG1, ALG8, ALKBH2, ALKBH8, ALMS1, ALOXE3, ALS2, AMBRA1, AMDHD1, AMDHD2, AMHR2, AMMECR1L, AMN, AMPD2, ANAPC1, ANAPC11, ANAPC13, ANAPC15, ANAPC5, ANAPC7, ANGEL1, ANGPT1, ANGPTL2, ANK2,
ANKHD1, ANKHD1-EIF4EBP3, ANKLE2, ANKMY1, ANKRA2, ANKRD10, ANKRD11, ANKRD12, ANKRD13A, ANKRD13D, ANKRD17, ANKRD26, ANKRD27, ANKRD33, ANKRD37, ANKRD40CL, ANKRD42, ANKRD50, ANKRD6, ANKS1A, ANLN, ANO10, ANO7, ANO8, ANO9,
ANP32A, ANP32B, ANP32E, ANTXR1, ANXA11, ANXA2, ANXA2R, ANXA4, ANXA6, AP1G1, AP1S2, AP2B1, AP2S1, AP3D1, AP3M1, AP4B1, AP4M1, AP5M1, AP5Z1, APBA3, APBB1, APBB3, APC, APEX1, APH1B,
APIP, APOA2, APOA5, APOBEC3D, APOBEC3G, APOC2, APPL2, APTX, AQP6, ARAP1, ARF1, ARF4, ARF6, ARFGEF1, ARFGEF2, ARHGAP1, ARHGAP12, ARHGAP15, ARHGAP18, ARHGAP22, ARHGAP30, ARHGAP39, ARHGAP4, ARHGAP45, ARHGDIA,
ARHGEF10, ARHGEF11, ARHGEF12, ARHGEF16, ARHGEF2, ARHGEF25, ARHGEF3, ARHGEF9, ARID1A, ARID3A, ARID4A, ARID5B, ARIH2OS, ARL2, ARL2-SNX15, ARL2BP, ARL3, ARL4A, ARL5B, ARL8B, ARLN, ARMC1, ARMC6, ARMC9, ARMCX2,
ARMCX3, ARMCX4, ARMCX5, ARMCX6, ARMH1, ARPC5, ARRB2, ARRDC1, ARRDC2, ARRDC3, ARRDC4, ARSB, ARSK, ART5, ARX, ASAH1, ASAP1, ASAP3, ASB1, ASB2, ASB7, ASCC2, ASF1A, ASF1B, ASPH,
ASPM, ASPSCR1, ASS1, ASXL1, ASXL2, ATAD2, ATF1, ATF2, ATF4, ATF6, ATF6B, ATF7IP2, ATG13, ATG14, ATG3, ATG5, ATIC, ATL1, ATL3, ATOSA, ATOSB, ATP10D, ATP13A3, ATP13A4, ATP1A1,
ATP1B1, ATP2B1, ATP2B4, ATP2C2, ATP5F1A, ATP5MC1, ATP5ME, ATP5MF, ATP5MF-PTCD1, ATP5PB, ATP6AP1, ATP6AP1L, ATP6V0A1, ATP6V0B, ATP6V0C, ATP6V0D1, ATP6V0E1, ATP6V0E2, ATP6V1A, ATP6V1C1, ATP6V1D, ATP6V1E1, ATP6V1G1, ATP6V1H, ATP7A,
ATP7B, ATPAF2, ATR, ATRN, ATXN1L, ATXN2, ATXN2L, ATXN3, ATXN7L1, AUP1, AURKA, AURKB, AVEN, AVL9, AVPI1, B3GALNT1, B3GALNT2, B3GALT2, B3GALT6, B3GAT3, B3GNT3, B3GNT5, B4GALT2, B4GALT3, B4GALT4,
B9D2, BABAM1, BABAM2, BACH1, BAG4, BAHCC1, BAIAP2, BAP1, BAP18, BATF, BATF2, BATF3, BAX, BAZ2B, BBC3, BBIP1, BBS9, BCAP29, BCAS2, BCAS3, BCKDHA, BCKDHB, BCKDK, BCL11A, BCL2,
BCL2L13, BCL6, BCL6B, BCL7C, BCL9, BCL9L, BCOR, BCR, BECN1, BEND3, BEX2, BEX3, BEX4, BFAR, BHLHE40, BHLHE41, BIN1, BIRC2, BIRC3, BIRC7, BIVM, BKGD, BLK, BLM, BLNK,
BLOC1S1, BLOC1S3, BLOC1S6, BLTP2, BLVRB, BMF, BMI1, BMP2K, BMP4, BMP7, BMS1, BNIP1, BNIP3L, BOD1, BOLA1, BORCS6, BORCS8, BPGM, BPNT1, BPTF, BRCA2, BRD10, BRD2, BRD3OS, BRD7,
BRDT, BRIX1, BROX, BRPF1, BRSK1, BRWD1, BSG, BST1, BTBD19, BTBD7, BTF3, BTF3L4, BTG1, BTNL9, BUB1, BUB3, C10orf53, C10orf55, C11orf71, C12orf43, C12orf76, C14orf119, C14orf180, C14orf93, C15orf61,
C15orf62, C16orf95, C17orf107, C17orf75, C19orf25, C19orf38, C19orf47, C19orf48P, C1GALT1, C1orf174, C1orf21, C1orf216, C1orf87, C1QTNF1, C1QTNF2, C1QTNF6, C2, C20orf96, C21orf58, C22orf39, C2CD2L, C2CD3, C2CD5, C2orf42, C2orf76,
C2orf92, C3orf38, C3orf70, C3orf86P, C5orf47, C6orf52, C6orf62, C7orf25, C8G, C8orf33, C8orf74, C9orf43, C9orf85, CA11, CAB39L, CABLES1, CACNA1A, CACNA1D, CACNA1G, CACNA2D4, CACNB3, CACUL1, CACYBP, CAD, CADM4,
CALD1, CALHM1, CALM1, CALM2, CALM3, CALR, CALU, CALY, CAMK1, CAMK2B, CAMK2D, CAMKMT, CAMLG, CAMTA1, CAND1, CANX, CAP1, CAPN1, CAPN10, CAPN14, CAPN3, CAPN7, CAPRIN2, CAPZA2, CARF,
CARHSP1, CARS1, CARTPT, CASP8, CASP9, CAST, CASZ1, CATSPERB, CATSPERD, CATSPERQ, CBFA2T2, CBFA2T3, CBLL1, CBLN1, CBR1, CBX5, CBX6, CBX8, CC2D1B, CCAR1, CCDC106, CCDC107, CCDC110, CCDC12, CCDC124,
CCDC125, CCDC126, CCDC146, CCDC15, CCDC163, CCDC167, CCDC169, CCDC191, CCDC25, CCDC32, CCDC38, CCDC43, CCDC47, CCDC57, CCDC59, CCDC6, CCDC61, CCDC69, CCDC86, CCDC88B, CCDC9, CCDC91, CCDC97, CCL25, CCL3L1,
CCM2L, CCNB1, CCNB2, CCNB3, CCND2, CCND3, CCNG2, CCNI, CCNI2, CCNP, CCNT1, CCNT2, CCNYL1, CCPG1, CCR2, CCRL2, CCT3, CCT4, CCT8, CCZ1B, CD164, CD22, CD274, CD276, CD28,
CD2BP2, CD37, CD40LG, CD46, CD53, CD55, CD58, CD63, CD68, CD70, CD72, CD79A, CD81, CD86, CDC16, CDC25B, CDC34, CDC37, CDC40, CDC42BPB, CDC42EP4, CDC42SE1, CDC50A, CDCA2, CDCA4,
CDCA7, CDH15, CDH17, CDIP1, CDK1, CDK14, CDK20, CDK2AP1, CDK4, CDK5, CDK5RAP2, CDK7, CDK9, CDKL3, CDKN2A, CDKN2C, CDT1, CDV3, CEACAM1, CEACAM19, CEACAM3, CEACAM6, CEBPA, CELA2B, CELF3,
CEMP1, CENPA, CENPE, CENPF, CENPI, CENPL, CENPM, CENPP, CENPU, CEP120, CEP162, CEP192, CEP250, CEP63, CEP95, CERKL, CERS2, CERS6, CES1, CES2, CETN3, CFAP20, CFAP206, CFAP251, CFAP418,
CFAP52, CFAP92, CFAP97D1, CFAP97D2, CFDP1, CFL1, CFLAR, CGB1, CGGBP1, CGN, CHAC2, CHAF1A, CHCHD2, CHCHD3, CHCT1, CHD4, CHD8, CHD9, CHEK2, CHFR, CHI3L2, CHIC1, CHIT1, CHLSN, CHM,
CHMP2B, CHMP3, CHMP4A, CHMP5, CHRAC1, CHST12, CHST2, CHSY1, CHTF8, CIAO2B, CIART, CIBAR1, CIC, CIMAP3, CIPC, CISD1, CISD2, CISD3, CISH, CITED1, CKAP5, CKLF, CKLF-CMTM1, CKS1B, CKS2,
CLCF1, CLCN4, CLCN5, CLCN6, CLCN7, CLDN15, CLDN6, CLEC16A, CLEC17A, CLEC3B, CLIC2, CLIC4, CLIP1, CLK2, CLK3, CLK4, CLN3, CLN6, CLN8, CLNS1A, CLP1, CLPB, CLPSL2, CLPTM1, CLTA,
CLTC, CLTCL1, CLUH, CMC2, CMSS1, CMTR2, CNDP2, CNGB1, CNIH3, CNIH4, CNNM2, CNOT12, CNOT2, CNOT4, CNPPD1, CNPY2, CNPY4, COA1, COA6, COA7, COASY, COG5, COG8, COIL, COL20A1,
COL6A1, COL8A2, COLEC11, COLGALT1, COMMD1, COMMD10, COMMD3, COMMD3-BMI1, COMMD4, COMMD6, COMMD8, COMMD9, COMTD1, COPS7A, COPZ1, COQ4, COQ7, COQ8B, CORO1B, CORO7, CORO7-PAM16, COX14, COX19, COX20, COX5A,
COX7A2, COX7A2L, CPAP, CPEB1, CPEB4, CPED1, CPLX1, CPNE2, CPPED1, CPSF4, CR1L, CRACDL, CRB2, CRB3, CRCP, CREB3L1, CREB3L4, CREB5, CREBL2, CREBRF, CRELD1, CRIPAK, CRKL, CROCC, CRY1,
CRYBG2, CRYGN, CRYL1, CSAG1, CSF2RB, CSF3, CSMD1, CSNK1E, CSNK2B, CSTB, CSTF1, CTCFL, CTDSP2, CTDSPL, CTF1, CTHRC1, CTIF, CTNNA1, CTNNA2, CTNNAL1, CTNS, CTR9, CTRB1, CTSA, CTSB,
CTSC, CTSD, CTSF, CTSS, CTTN, CTTNBP2, CUL1, CUL3, CUL4B, CUL5, CUL9, CUTA, CUX1, CXCL13, CXCL2, CYB561A3, CYB5D1, CYB5R5, CYBRD1, CYP20A1, CYP4B1, CYP4V2, CYREN, CYRIB, CYSTM1,
CYTH1, CYTH3, CYTH4, CYTIP, D2HGDH, DACT3, DAND5, DAP, DAPK1, DAPK2, DARS2, DAZAP2, DBI, DBP, DBR1, DBT, DCAF11, DCAF12, DCAF13, DCAF17, DCAKD, DCK, DCLRE1A, DCLRE1B, DCP1B,
DCPH1, DCTN4, DCTN5, DCTN6, DCTPP1, DCUN1D4, DCXR, DDB1, DDB2, DDIT3, DDIT4, DDN, DDX11, DDX18, DDX19B, DDX21, DDX39A, DDX3X, DDX42, DDX43, DDX5, DDX54, DDX55, DDX59, DDX6,
DECR2, DEDD2, DEF8, DENND2A, DENND2D, DENND5B, DENND6A, DENR, DEPDC1, DEPDC4, DEPDC7, DEPTOR, DERL2, DERL3, DERPC, DFFA, DGAT2, DGCR8, DGKA, DGKQ, DGLUCY, DHCR7, DHDDS, DHODH, DHPS,
DHRS12, DHRS13, DHRSX, DHX29, DHX34, DHX35, DHX37, DHX40, DHX58, DHX9, DIAPH1, DIAPH2, DIMT1, DIO1, DIP2B, DIS3L2, DLG1, DLG2, DLL3, DLX2, DMAC2L, DMGDH, DMKN, DMTF1, DMXL2,
DNA2, DNAAF1, DNAAF10, DNAAF11, DNAAF19, DNAAF5, DNAH17, DNAH7, DNAI2, DNAJA2, DNAJA3, DNAJB1, DNAJB12, DNAJB2, DNAJB9, DNAJC1, DNAJC12, DNAJC13, DNAJC16, DNAJC2, DNAJC5, DNAJC5G, DNAJC8, DNASE1L1, DNASE1L3,
DNASE2, DNM2, DNMBP, DNPEP, DNPH1, DOCK11, DOCK6, DOHH, DOK3, DOK7, DOLK, DOP1A, DOP1B, DOT1L, DPAGT1, DPF1, DPF3, DPH1, DPH2, DPH5, DPP7, DPP9, DPY30, DR1, DRAM2,
DRC11L, DRC2, DRC3, DRC9, DROSHA, DSCAML1, DSTYK, DTD1, DTNB, DTWD2, DTX3, DUS2, DUS3L, DUSP1, DUSP13B, DUSP14, DUSP2, DUSP23, DUSP28, DUSP3, DUSP4, DUSP7, DUSP8, DUXB, DVL2,
DXO, DYM, DYNC2H1, DYNC2I1, DYNC2I2, DYNLRB2, DYNLT4, DYRK1A, DYRK1B, DYRK4, E2F1, E2F3, E2F6, EARS2, EBF1, EBP, ECE1, ECHDC1, ECHDC2, ECSIT, ECT2L, EDEM1, EDEM3, EEF1A1, EEF1D,
EEF1E1, EEF1E1-BLOC1S5, EEF2, EEF2K, EEIG2, EFCAB10, EFCAB12, EFCAB13, EFCAB7, EFEMP2, EFHB, EFTUD2, EGLN2, EGLN3, EGR2, EHBP1, EHD1, EHMT1, EHMT2, EIF1, EIF1AX, EIF1B, EIF2AK3, EIF2B2, EIF2B3,
EIF2B5, EIF2D, EIF2S1, EIF3A, EIF3B, EIF3F, EIF3K, EIF4A1, EIF4A3, EIF4B, EIF4E, EIF4EBP3, EIF4G1, EIF5A2, ELAVL3, ELF1, ELK1, ELL, ELL2, ELOF1, ELOVL1, ELOVL5, ELOVL6, ELP3, EMC2,
EMC9, EME1, EML2, EML4, EMP1, EN2, ENC1, ENKD1, ENKUR, ENO1, ENO2, ENOPH1, ENOX2, ENPP3, ENPP7, ENTPD1, EOGT, EOLA1, EP300, EP400P1, EPB41, EPB41L1, EPB41L4B, EPB42, EPCAM,
EPG5, EPHA2, EPM2A, EPOP, EPOR, EPS15L1, ERAP2, ERC2, ERCC1, ERCC4, ERCC6, ERH, ERI1, ERN1, ERP29, ERVW-1, ESCO1, ESCO2, ESF1, ESPL1, ESR2, ESRP1, ESRP2, ESRRA, ESYT1,
ESYT2, ESYT3, ETF1, ETFA, ETFB, ETFBKMT, ETFDH, ETS2, ETV1, EVL, EWSR1, EXD2, EXD3, EXO5, EXOC1, EXOC2, EXOC3L2, EXOC5, EXOC6B, EXOSC1, EXOSC4, EXOSC5, EXTL3, EYA2, F11,
F8, FAABTP, FAAP100, FAAP20, FABP1, FABP6, FABP9, FADD, FADS2, FAF1, FAH, FAHD1, FAIM2, FAM107B, FAM117A, FAM124B, FAM131A, FAM13A, FAM161A, FAM168A, FAM168B, FAM174C, FAM184A, FAM187A, FAM216A,
FAM217B, FAM228B, FAM234A, FAM241B, FAM3A, FAM3C, FAM53C, FAM76A, FAM76B, FAM78A, FAM86C1P, FAN1, FANCB, FANCC, FANCL, FASN, FASTK, FAXDC2, FBLN2, FBN3, FBXL14, FBXL16, FBXL17, FBXL19, FBXL2,
FBXL5, FBXO10, FBXO27, FBXO31, FBXO32, FBXO33, FBXO36, FBXO38, FBXW2, FBXW4, FBXW5, FBXW7, FCGRT, FCHO1, FCHSD1, FCHSD2, FCMR, FCSK, FDFT1, FDPS, FDX2, FDXR, FEM1A, FEN1, FER,
FERRY3, FFAR2, FGD2, FGD6, FGF11, FGFBP2, FGG, FGGY, FHL2, FIS1, FKBP11, FKBP14, FKBP4, FKBP5, FKBP8, FKBPL, FLAD1, FLCN, FLI1, FLVCR2, FMC1, FMO4, FMR1, FN1, FNBP4,
FNDC3A, FNDC3B, FNDC8, FNIP1, FNIP2, FNTA, FOLR3, FOXA1, FOXA3, FOXD1, FOXD3, FOXH1, FOXJ3, FOXK1, FOXK2, FOXM1, FOXN3, FOXP1, FOXP4, FOXRED1, FOXRED2, FOXS1, FRA10AC1, FRAS1, FRMD4A,
FRRS1, FSD2, FSTL3, FTCDNL1, FTL, FUBP3, FUCA2, FUNDC2, FUT1, FUT4, FUZ, FXYD4, FZD4, FZD9, G0S2, G3BP2, G6PC3, GAA, GABARAP, GABPA, GABPB2, GADD45A, GADD45B, GADD45G, GALC,
GALE, GALNS, GALNT10, GALNT11, GALNT14, GALNT2, GALNT4, GALNT6, GALNT9, GALT, GAN, GAPDH, GAPVD1, GAR1, GARIN2, GARNL3, GART, GAS2L3, GATA4, GATA5, GATAD1, GATAD2A, GATB, GBA1, GBX2,
GCA, GCAT, GCHFR, GCK, GCN1, GDA, GDF11, GDF15, GDF5, GDI2, GEM, GEMIN7, GEMIN8, GET3, GET4, GFI1B, GFM1, GFOD2, GGA2, GGA3, GGCX, GGN, GGT1, GGT6, GHDC,
GID4, GIGYF1, GIGYF2, GIMAP2, GINS3, GIPC1, GIT2, GK, GLA, GLB1, GLB1L, GLB1L2, GLG1, GLMP, GLRX, GLT8D2, GLUD1, GLUL, GLYR1, GM2A, GMEB1, GMFB, GMNN, GMPPA, GNA13,
GNAI1, GNAI3, GNAQ, GNAS, GNAT2, GNB2, GNE, GNL2, GNL3L, GNMT, GNPDA1, GNPDA2, GNPTG, GNS, GOLGA2, GOLGA3, GOLGA5, GOLGA6L2, GOLIM4, GOLT1A, GOPC, GORASP1, GP2, GP6, GPA33,
GPANK1, GPATCH3, GPBP1, GPC2, GPLD1, GPN3, GPNMB, GPR132, GPR137C, GPR146, GPR15LG, GPR176, GPR19, GPR3, GPRASP3, GPSM2, GPX1, GRAMD1A, GRB2, GREB1, GRHL2, GRHPR, GRIN2A, GRK4, GRN,
GRPEL2, GSE1, GSKIP, GSTA4, GSTO2, GSTP1, GTF2A1, GTF2B, GTF2E1, GTF2E2, GTF2H1, GTF2H3, GTF2H4, GTF3A, GTF3C4, GTF3C6, GTPBP1, GTPBP2, GTPBP6, GUF1, GUSB, GXYLT2, GYG1, GYS1, GZF1,
H1-0, H1-10, H2AC11, H2AC12, H2AC4, H2AZ1, H2BC14, H2BC26, H2BC4, H3-3A, H4C1, H6PD, HACD2, HACL2, HADH, HADHA, HADHB, HAGH, HAPSTR1, HARBI1, HBP1, HBS1L, HCFC1R1, HCFC2, HDAC11,
HDAC2, HDAC4, HDAC5, HDAC6, HDAC8, HDDC2, HDGF, HDGFL2, HDLBP, HEATR1, HEATR4, HEATR5A, HECA, HECTD1, HECTD3, HELQ, HEMK2, HERC1, HERC5, HERPUD1, HES1, HES4, HES7, HEXA, HEXB,
HEXIM1, HHLA1, HID1, HIF1A, HIGD2A, HINFP, HIPK1, HIRA, HIVEP1, HK1, HLA-C, HLA-DMA, HLA-DQA1, HMBS, HMCN1, HMCN2, HMG20A, HMGB2, HMGCL, HMGN1, HMGN2, HMGN4, HMGXB3, HMGXB4, HMOX1,
HMOX2, HNF4G, HNRNPA1, HNRNPA3, HNRNPD, HNRNPDL, HNRNPF, HNRNPH1, HNRNPH2, HNRNPH3, HNRNPL, HNRNPM, HNRNPU, HNRNPUL1, HOGA1, HOMER1, HOMER2, HOMEZ, HOXA1, HOXA11, HOXA4, HOXA5, HOXA7, HOXB2, HOXB3,
HOXB6, HOXB7, HOXC10, HOXC11, HOXC13, HOXC4, HOXC5, HOXC6, HOXC9, HOXD10, HOXD11, HOXD9, HPN, HPS1, HPS3, HPS4, HPS5, HPX, HRAS, HS1BP3, HSCB, HSD11B1L, HSD17B11, HSD17B14, HSDL2,
HSF1, HSF2, HSF4, HSP90AA1, HSP90B1, HSPA9, HSPBAP1, HSPBP1, HSPD1, HSPE1, HSPE1-MOB4, HSPG2, HSPH1, HTATIP2, HTR5A, HTRA2, HUS1, HYAL3, HYCC2, HYI, HYOU1, IAH1, IARS1, ICA1L, ICAM1,
ICAM2, ICAM4, ICAM5, ICE1, IDH1, IDUA, IER2, IER5, IFI16, IFI30, IFI35, IFI6, IFIH1, IFIT3, IFITM2, IFITM3, IFRD1, IFRD2, IFT38, IFT46, IFT57, IGF1R, IGF2BP1, IGF2BP3, IGF2R,
IGFBP5, IGHD3-3, IGHV1-3, IGLV1-47, IGLV4-3, IGLV6-57, IGSF9, IKBKB, IKZF4, IL19, IL21R, IL23R, IL2RB, IL32, IL34, IL4I1, IL4R, IL5, IL5RA, ILDR2, ILF2, ILF3, ILK, ILRUN, IMP4,
IMPACT, ING3, ING4, ING5, INHA, INKA2, INO80, INO80C, INPP4B, INPP5B, INSIG1, INTS14, INTS5, INTS6, INTS6L, INTU, IP6K1, IPMK, IPO11, IPO13, IPO4, IPO7, IQANK1, IQGAP2, IQSEC1,
IRAG2, IRAK3, IRF2BP1, IRF2BP2, IRF2BPL, IRF9, IRS1, ISCA1, ISG15, ISG20, ISLR2, ISOC2, IST1, ISX, ITGA3, ITGA5, ITGA7, ITGAE, ITGAM, ITGB1, ITGB2, ITGB3BP, ITGB4, ITPA, ITPKA,
ITPKC, ITPR1, ITPR2, IWS1, JADE2, JAKMIP1, JAML, JKAMP, JMJD1C, JMJD6, JMY, JTB, KANK2, KANSL1, KANSL1L, KAT14, KAT2B, KAT5, KAT6A, KAT7, KATNB1, KBTBD8, KCMF1, KCNAB1, KCNAB2,
KCNE4, KCNG3, KCNH4, KCNIP2, KCNK1, KCNK5, KCNK9, KCNQ2, KCNQ5, KCNU1, KCP, KCTD1, KCTD10, KCTD2, KCTD20, KCTD5, KCTD9, KDELR3, KDM1A, KDM2B, KDM3A, KDM4B, KDM4C, KDM5B, KDM5C,
KDM6A, KDM6B, KDM8, KEAP1, KGD4, KHDRBS1, KHSRP, KIAA0232, KIAA0513, KIAA0586, KIAA1217, KIAA1586, KIAA1671, KIAA2013, KICS2, KIDINS220, KIF11, KIF16B, KIF1A, KIF26B, KIF2A, KIFC1, KIFC2, KIFC3, KLC4,
KLF16, KLF3, KLF6, KLHDC10, KLHDC2, KLHDC3, KLHDC9, KLHL12, KLHL21, KLHL22, KLHL24, KLHL28, KLHL30, KLHL32, KLHL6, KLHL8, KLK10, KLK2, KLK8, KLRG1, KMT2A, KMT2D, KMT2E, KMT5B, KNG1,
KNL1, KPNA2, KPNA3, KPNA4, KPNB1, KPTN, KREMEN2, KRT13, KRT17, KRT19, KRTAP12-2, KRTAP3-1, KRTAP4-6, KRTAP5-7, KSR1, KYAT3, L1CAM, L2HGDH, L3HYPDH, LACTB, LACTB2, LAGE3, LAMA4, LAMP1, LAMTOR1,
LAMTOR3, LAMTOR4, LAMTOR5, LAPTM4A, LAPTM4B, LARGE1, LARP1, LARP4, LARP4B, LATS2, LBH, LBHD1, LBR, LBX2, LCN15, LCOR, LCORL, LCP1, LDAH, LDB2, LDHA, LDHB, LEFTY2, LEKR1, LEMD3,
LEO1, LEPR, LEPROT, LGALS3BP, LGALS8, LGALSL, LHFPL2, LIG3, LILRB3, LIMA1, LIMD1, LIME1, LIMS1, LIN28A, LIN28B, LIN37, LIN52, LIN54, LIN7B, LIN9, LIPG, LITAF, LLGL2, LMF1, LMLN,
LMNA, LMNB1, LMTK2, LNPEP, LNPK, LNX1, LNX2, LOC402624, LOC441493, LONP1, LONRF3, LOXL3, LPAR5, LPIN2, LPXN, LRBA, LRFN4, LRIG3, LRP12, LRP1B, LRP2BP, LRP6, LRPPRC, LRRC23, LRRC34,
LRRC37A3, LRRC37B, LRRC39, LRRC41, LRRC56, LRRC58, LRRC59, LRRC71, LRRC8A, LRRC8B, LRRC8D, LSM1, LSM10, LSM14B, LSM5, LSR, LST1, LTAP1, LTBP3, LTBP4, LTBR, LTN1, LTO1, LUC7L2, LUC7L3,
LY9, LY96, LYAR, LYG2, LYL1, LYPD1, LYPLA2, LYRM2, LYST, LZTFL1, LZTR1, LZTS2, M6PR, MACROD1, MAD1L1, MAD2L1, MAD2L1BP, MAEA, MAEL, MAF, MAFF, MAFG, MAFK, MAGEA12, MAGED1,
MAGI1, MAL2, MAMDC4, MAML1, MAMSTR, MAN1B1, MAN2A2, MAN2C1, MANBA, MAP1A, MAP1LC3B, MAP1S, MAP2K1, MAP3K10, MAP3K11, MAP3K12, MAP3K2, MAP3K3, MAP3K5, MAP4, MAP4K1, MAP4K3, MAP7D1, MAPK1, MAPK13,
MAPK14, MAPK3, MAPK6, MAPK8, MAPKAP1, MAPKAPK3, MAPRE1, MAPRE2, MARCHF6, MARCHF8, MARCKSL1, MARF1, MARK2, MARK4, MARVELD1, MARVELD2, MARVELD3, MAST1, MAST3, MATR3, MAX, MAZ, MBD5, MBD6, MBLAC1,
MBNL1, MBNL2, MBOAT1, MBP, MBTD1, MC1R, MCAM, MCCC1, MCCC2, MCEE, MCF2L, MCFD2, MCM2, MCM7, MCM8, MCMBP, MCOLN1, MCRIP1, MDH1, MDM4, MDN1, MEA1, MED13, MED13L, MED23,
MED26, MED28, MEF2A, MEF2B, MEGF11, MEGF9, MEIG1, MELTF, MEMO1, MEPCE, MESD, METAP1D, METTL13, METTL14, METTL15, METTL16, METTL21A, METTL23, METTL25, METTL26, METTL8, METTL9, MFAP3L, MFF, MFN1,
MFNG, MFSD1, MFSD11, MFSD12, MFSD8, MGA, MGAT1, MGAT2, MGAT4B, MGME1, MGRN1, MIA3, MIB2, MICAL2, MICAL3, MICALL1, MICALL2, MICOS13, MICU1, MID1IP1, MIDEAS, MIDN, MIEN1, MIGA2, MIIP,
MIMS1, MINAR1, MINDY2, MIOX, MIPEP, MIS12, MITD1, MIX23, MKLN1, MKNK2, MLF1, MLLT1, MLLT10, MLPH, MLST8, MLX, MLXIP, MMACHC, MMP11, MMS19, MNAT1, MNT, MOB3B, MOCS1, MON1A,
MORC2, MORF4L1, MORF4L2, MORN1, MOSPD2, MOV10, MPDU1, MPG, MPLKIP, MPP1, MPPE1, MPV17, MRM1, MRO, MROH2A, MRPL15, MRPL2, MRPL27, MRPL30, MRPL34, MRPL36, MRPL37, MRPL40, MRPL41, MRPL45
